Organism: Xenopus tropicalis
Source: Gene Ontology annotations
Aspect: molecular function
Evidence codes: IEA electronic annotation

Genes annotated directly (1):
- echdc1 (ethylmalonyl-CoA decarboxylase 1): enables, IEA

GO term: methyl/ethyl malonyl-CoA decarboxylase activity
Catalysis of the reaction: (S)-methylmalonyl-CoA + H+ = CO2 + propanoyl-CoA or (2S)-ethylmalonyl-CoA + H+ = butanoyl-CoA + CO2.
Identifier: GO:0004492
Parent terms: is a carboxy-lyase activity
